Organism: Homo sapiens
Source: Human Protein Atlas

Genes (1):
- FCAR (Fc alpha receptor)

Gene class: IgA-binding protein
